Organism: Homo sapiens
Source: TransmiR v3, ChIP-seq

Level 1: binding at a predicted promoter (137):
hsa-mir-1244-1, hsa-let-7f-1, hsa-mir-4745, hsa-mir-6742, hsa-mir-3180-2, hsa-mir-3620, hsa-mir-15b, hsa-mir-1291, hsa-mir-619, hsa-mir-6893, hsa-mir-3657, hsa-mir-2909, hsa-mir-3177, hsa-mir-4442, hsa-mir-558, hsa-mir-1229, hsa-mir-3677, hsa-mir-6819, hsa-mir-3619, hsa-mir-671, hsa-mir-3198-2, hsa-mir-8075, hsa-mir-6875, hsa-let-7b, hsa-mir-6727,
hsa-mir-4797, hsa-mir-612, hsa-mir-7110, hsa-mir-7705, hsa-mir-6874, hsa-let-7i, hsa-mir-4657, hsa-mir-630, hsa-mir-499a, hsa-mir-5690, hsa-mir-6850, hsa-mir-10397, hsa-mir-616, hsa-mir-1288, hsa-mir-6724-1, hsa-mir-10399, hsa-let-7g, hsa-mir-6511a-2, hsa-mir-9903, hsa-mir-4469, hsa-mir-32, hsa-mir-583, hsa-mir-6835, hsa-mir-613, hsa-mir-4700,
hsa-mir-7111, hsa-mir-16-1, hsa-mir-6805, hsa-mir-16-2, hsa-mir-598, hsa-mir-6512, hsa-mir-4755, hsa-mir-10401, hsa-mir-590, hsa-mir-6832, hsa-mir-1304, hsa-mir-4486, hsa-mir-3908, hsa-mir-1233-1, hsa-mir-3155a, hsa-mir-4672, hsa-mir-6816, hsa-mir-4477a, hsa-mir-7703, hsa-mir-4669, hsa-mir-4473, hsa-mir-7706, hsa-mir-4474, hsa-mir-3133, hsa-mir-151a,
hsa-mir-548ar, hsa-mir-548s, hsa-mir-6821, hsa-mir-26a-1, hsa-mir-3605, hsa-mir-8063, hsa-mir-7-1, hsa-mir-6842, hsa-mir-3193, hsa-mir-5696, hsa-mir-3115, hsa-mir-6797, hsa-mir-12136, hsa-mir-15a, hsa-mir-6733, hsa-mir-937, hsa-mir-3128, hsa-mir-10393, hsa-mir-10392, hsa-let-7a-1, hsa-mir-6807, hsa-mir-6764, hsa-mir-4449, hsa-mir-6775, hsa-mir-6724-3,
hsa-mir-3913-1, hsa-mir-33a, hsa-mir-3680-2, hsa-mir-3153, hsa-mir-1302-3, hsa-mir-4515, hsa-mir-4753, hsa-mir-31, hsa-mir-4782, hsa-mir-3648-1, hsa-mir-4658, hsa-mir-6773, hsa-mir-4763, hsa-mir-6090, hsa-mir-6892, hsa-mir-3913-2, hsa-mir-3610, hsa-mir-6839, hsa-mir-1248, hsa-mir-5582, hsa-mir-4804, hsa-mir-940, hsa-mir-4444-1, hsa-mir-4701, hsa-mir-6770-2,
hsa-mir-3136, hsa-let-7d, hsa-mir-5699, hsa-mir-6738, hsa-let-7a-3, hsa-mir-4296, hsa-mir-6886, hsa-mir-4664, hsa-mir-3613, hsa-mir-6846, hsa-mir-1469, hsa-mir-1303

Level 2: binding at a promoter supported by high-throughput data (26):
hsa-mir-3615, hsa-mir-593, hsa-mir-3651, hsa-mir-4470, hsa-mir-636, hsa-mir-943, hsa-mir-4461, hsa-mir-761, hsa-mir-6514, hsa-mir-6877, hsa-mir-6515, hsa-mir-1292, hsa-mir-3614, hsa-mir-548d-1, hsa-mir-6847, hsa-mir-4498, hsa-mir-4663, hsa-mir-6894, hsa-mir-6895, hsa-mir-5706, hsa-mir-6070, hsa-mir-4485, hsa-mir-4644, hsa-mir-6844, hsa-mir-3150a,
hsa-mir-103a-2

Transcription factor: BRD1 (bromodomain containing 1)
